erythrocyte
Mus musculus, TISSUES (Jensen lab), knowledge channel; confidence from 1 to 5

Any of the hemoglobin-containing cells that carry oxygen to the tissues and are responsible for the red color of vertebrate blood.

Identifier: BTO:0000424
Parent terms: is a hematopoietic cell
Child terms with annotated genes: reticulocyte (1)
Aspect: BrendaTissueOBO

Genes annotated directly: confidence 4, UniProtKB-RC (4):
Ank1 Dmtn Gata1 Gpx1

Further genes annotated to more specific terms (1):
- Ube2o (ubiquitin-conjugating enzyme E2O)
